# RAG2 (recombination activating 2) (part 5 of 6)

Organism: Homo sapiens
Source: GTRD 20.06
Method: at least one ChIP-seq meta-cluster of the factor in the promoter, -1000 to +100 bp from the transcription start site

Bound genes, continued:
OTUD6B, OTUD6B-AS1, OTUD7A, OTUD7B, OTULIN, OTULIN-DT, OTULINL, OTX1, OVCA2, OVOL1-AS1, OVOS2P, OXLD1, OXNAD1, OXR1, OXSM, OXSR1, P2RX1, P2RX4, P2RX5, P2RY2, P2RY8, P3H1, P3H3, P3H4, P4HA1,
P4HA2, P4HA3, P4HB, P4HTM, PA2G4, PAAF1, PABIR1, PABIR2, PABIR3, PABPC1, PABPC1L, PABPC4, PABPC4L, PABPN1, PACC1, PACRG, PACRGL, PACS1, PACS2, PACSIN1, PACSIN2, PACSIN3, PAF1, PAFAH1B1, PAFAH1B2,
PAFAH1B3, PAFAH2, PAG1, PAH, PAICS, PAIP1, PAIP2, PAIP2B, PAK1, PAK1IP1, PAK2, PAK3, PAK4, PAK6-AS1, PALB2, PALD1, PALLD, PALM, PALM3, PALS1, PALS2, PAM, PAM16, PAN2, PAN3,
PANK1, PANK1-AS1, PANK2, PANK3, PANK4, PANX1, PAOX, PAPOLA, PAPOLB, PAPOLG, PAPSS1, PAPSS2, PAQR3, PAQR4, PAQR5, PAQR5-DT, PAQR8, PAQR9, PAQR9-AS1, PARAIL, PARD3, PARD3B, PARD6A, PARD6B, PARD6G,
PARD6G-AS1, PARG, PARGP1, PARK7, PARL, PARN, PARP1, PARP10, PARP11, PARP12, PARP14, PARP15, PARP16, PARP2, PARP3, PARP4, PARP6, PARP8, PARP9, PARPBP, PARS2, PARVB, PARVG, PASK, PATJ,
PATL1, PATL1-DT, PATL2, PATZ1, PAWR, PAWRP1, PAX8, PAX8-AS1, PAXBP1, PAXBP1-AS1, PAXIP1, PAXIP1-DT, PBDC1, PBK, PBRM1, PBX1, PBX2, PBX3, PBX4, PBXIP1, PC, PCBD1, PCBD2, PCBP1, PCBP1-AS1,
PCBP2, PCBP3, PCBP4, PCCA, PCCB, PCDH1, PCDH10, PCDH10-DT, PCDH9, PCDHGA11, PCDHGB2, PCDHGB6, PCDHGB7, PCED1A, PCED1B, PCED1B-AS1, PCF11, PCGF1, PCGF3, PCGF3-AS1, PCGF5, PCGF6, PCID2, PCIF1, PCK2,
PCLAF, PCLO, PCM1, PCMT1, PCMTD1, PCMTD2, PCNA, PCNP, PCNT, PCNX1, PCNX2, PCNX3, PCNX4, PCNX4-DT, PCOLCE, PCOLCE-AS1, PCOLCE2, PCOTH, PCSK4, PCSK5, PCSK7, PCTP, PCYOX1, PCYOX1L, PCYT1A,
PCYT2, PDAP1, PDCD1, PDCD10, PDCD11, PDCD2, PDCD2L, PDCD4, PDCD5, PDCD6, PDCD6IP, PDCD6IPP2, PDCD7, PDCL, PDCL3, PDE11A, PDE1B, PDE2A, PDE2A-AS1, PDE3A, PDE3B, PDE4A, PDE4C, PDE4D, PDE4D-AS1,
PDE4DIP, PDE4DIPP6, PDE5A, PDE6B, PDE6D, PDE6G, PDE7A, PDE7B, PDE7B-AS1, PDE8A, PDE8B, PDE9A, PDF, PDGFA, PDGFA-DT, PDGFC, PDGFRB, PDHA1, PDHB, PDHX, PDIA3, PDIA4, PDIA5, PDIA6, PDIK1L,
PDK1, PDK2, PDK3, PDLIM1, PDLIM2, PDLIM4, PDLIM5, PDLIM7, PDP1, PDP2, PDPK1, PDPR, PDPR2P, PDRG1, PDS5A, PDS5B, PDSS1, PDSS2, PDXDC1, PDXDC2P, PDXDC2P-NPIPB14P, PDXK, PDXP, PDXP-DT, PDZD11,
PDZD2, PDZD7, PDZD8, PDZD9, PEA15, PEAK1, PEBP4, PEBP4-AS1, PECAM1, PECR, PEDS1, PEDS1-UBE2V1, PEF1, PEG10, PEG13, PELI1, PELI2, PELI3, PELO, PELO-AS1, PELP1, PELP1-DT, PEMT, PEPD, PER1,
PER2, PER3, PERP, PES1, PET100, PET117, PEX1, PEX10, PEX11A, PEX11B, PEX11G, PEX12, PEX13, PEX14, PEX16, PEX19, PEX2, PEX26, PEX3, PEX39, PEX5, PEX5L, PEX6, PEX7, PFAS,
PFDN1, PFDN2, PFDN4, PFDN5, PFDN6, PFKFB2, PFKFB3, PFKFB3-AS1, PFKFB4, PFKL, PFKM, PFKP, PFN1, PFN2, PFN4, PGAM1, PGAM5, PGAP1, PGAP2, PGAP3, PGAP4, PGAP6, PGBD1, PGBD2, PGBD4,
PGBD5, PGD, PGF, PGGHG, PGGT1B, PGK1, PGLS, PGLS-DT, PGM1, PGM2, PGM2L1, PGM3, PGM5P3-AS1, PGP, PGPEP1, PGRMC1, PGRMC2, PGS1, PHACTR1, PHACTR2, PHACTR4, PHAF1, PHAX, PHB1, PHB2,
PHC1, PHC2, PHC3, PHETA1, PHETA2, PHF1, PHF10, PHF11, PHF12, PHF13, PHF14, PHF19, PHF2, PHF20, PHF20L1, PHF21A, PHF21B, PHF23, PHF3, PHF5A, PHF6, PHF7, PHF8, PHGDH, PHIP,
PHKA2, PHKB, PHKG2, PHLDA1, PHLDA3, PHLDB2, PHLDB3, PHLPP1, PHLPP2, PHOSPHO1, PHOSPHO2, PHPT1, PHRF1, PHTF1, PHTF2, PHYH, PHYHD1, PHYKPL, PI16, PI4K2A, PI4K2B, PI4KA, PI4KB, PIANP, PIAS1,
PIAS2, PIAS3, PIAS4, PIBF1, PICALM, PICART1, PICK1, PIDD1, PIERCE1, PIERCE2, PIEZO1, PIF1, PIGA, PIGB, PIGBOS1, PIGC, PIGF, PIGG, PIGH, PIGK, PIGL, PIGM, PIGN, PIGO, PIGO-AS1,
PIGP, PIGQ, PIGS, PIGT, PIGU, PIGV, PIGW, PIGX, PIGZ, PIH1D1, PIH1D2, PIK3AP1, PIK3C2A, PIK3C2B, PIK3C3, PIK3CA, PIK3CA-DT, PIK3CB, PIK3CD, PIK3CD-AS2, PIK3CG, PIK3IP1, PIK3R1, PIK3R2, PIK3R3,
PIK3R4, PIK3R5, PIK3R5-DT, PIKFYVE, PIM1, PIM2, PIM3, PIMREG, PIN1, PIN1-DT, PIN4, PINK1, PINLYP, PINX1, PIP4K2A, PIP4K2B, PIP4K2C, PIP4P1, PIP4P2, PIP5K1A, PIP5K1B, PIP5K1C, PIP5KL1, PIPOX, PIR,
PISD, PITHD1, PITPNA, PITPNA-AS1, PITPNB, PITPNC1, PITPNM1, PITPNM2, PITPNM2-AS1, PITRM1, PITX2, PITX3, PIWIL4, PJA1, PJA2, PJVK, PKD1, PKD1P6, PKD2, PKD2L2, PKIA, PKIB, PKIG, PKM, PKMYT1,
PKN1, PKN2, PKN2-AS1, PKN3, PKNOX1, PKNOX2, PKNOX2-DT, PKP1, PKP2, PKP4, PLA2G12A, PLA2G15, PLA2G1B, PLA2G4C, PLA2G4E-AS1, PLA2G6, PLA2R1, PLAA, PLAAT4, PLAC8, PLAC9, PLAG1, PLAGL1, PLAGL2, PLAUR,
PLBD2, PLCB2, PLCB3, PLCB4, PLCD1, PLCD3, PLCG1, PLCG1-AS1, PLCH1, PLCL1, PLCL2, PLCXD1, PLCXD2, PLD1, PLD2, PLD3, PLD5, PLD6, PLEC, PLEK2, PLEKHA1, PLEKHA2, PLEKHA3, PLEKHA4, PLEKHA5,
PLEKHA6, PLEKHA7, PLEKHA8, PLEKHA8P1, PLEKHB1, PLEKHB2, PLEKHF1, PLEKHF2, PLEKHG1, PLEKHG2, PLEKHG4, PLEKHG4B, PLEKHG5, PLEKHG6, PLEKHH1, PLEKHH2, PLEKHH3, PLEKHJ1, PLEKHM1, PLEKHM1P1, PLEKHM2, PLEKHM3, PLEKHO1, PLEKHO2, PLGRKT,
PLIN2, PLIN3, PLK1, PLK2, PLK3, PLK4, PLLP, PLOD1, PLOD3, PLP2, PLPBP, PLPP3, PLPP5, PLPP6, PLPPR2, PLRG1, PLS1, PLSCR1, PLSCR2, PLSCR3, PLSCR4, PLXDC1, PLXNA2, PLXNA3, PLXNB1,
PLXNB3, PLXNC1, PLXND1, PM20D1, PM20D2, PMAIP1, PMEL, PMEPA1, PMF1, PMF1-BGLAP, PML, PMM1, PMP22, PMPCA, PMPCB, PMS1, PMS2, PMS2CL, PMS2P3, PMS2P4, PMVK, PNISR, PNKD, PNKP, PNMA1,
PNMT, PNN, PNO1, PNP, PNPLA2, PNPLA3, PNPLA4, PNPLA6, PNPLA7, PNPLA8, PNPO, PNPT1, PNRC1, PNRC2, POC1A, POC1B-GALNT4, POC5, PODN, POFUT1, POFUT2, POFUT3, POFUT4, POGK, POGLUT1, POGLUT2,
POGLUT3, POGZ, POLA1, POLA2, POLB, POLD1, POLD2, POLD3, POLD4, POLDIP2, POLDIP3, POLE, POLE2, POLE3, POLE4, POLG, POLG-DT, POLG2, POLH, POLI, POLK, POLM, POLN, POLQ, POLR1A,
POLR1B, POLR1C, POLR1E, POLR1G, POLR1H, POLR1HASP, POLR2B, POLR2C, POLR2D, POLR2E, POLR2F, POLR2G, POLR2H, POLR2I, POLR2J, POLR2J2, POLR2J2-UPK3BL1, POLR2J3-UPK3BL2, POLR2J4, POLR2K, POLR2L, POLR2M, POLR3A, POLR3B, POLR3C,
POLR3D, POLR3E, POLR3F, POLR3G, POLR3GL, POLR3H, POLR3K, POLRMT, POM121, POM121C, POM121L2, POMC, POMGNT1, POMGNT2, POMK, POMP, POMT1, POMT2, POMZP3, PON1, PON2, PON3, POP1, POP4, POP5,
POP7, POPDC1, POPDC1-AS1, POR, PORCN, PORCN-DT, POT1, POU2AF1, POU2F1, POU2F2, POU4F1, POU5F1, POU6F1, POU6F2, PPA1, PPA2, PPAN, PPAN-P2RY11, PPARA, PPARD, PPARGC1B, PPAT, PPBPP2, PPCDC, PPCS,
PPDPF, PPEF1, PPFIA1, PPFIA3, PPFIA4, PPFIBP1, PPFIBP2, PPHLN1, PPIA, PPIB, PPID, PPIE, PPIEL, PPIF, PPIG, PPIH, PPIL1, PPIL2, PPIL3, PPIL4, PPIL6, PPIP5K2, PPM1A, PPM1B, PPM1D,
PPM1E, PPM1F, PPM1G, PPM1H, PPM1J, PPM1K, PPM1K-DT, PPM1L, PPM1N, PPME1, PPOX, PPP1CA, PPP1CB, PPP1CC, PPP1R10, PPP1R11, PPP1R12A, PPP1R12A-AS1, PPP1R12C, PPP1R13B, PPP1R13B-DT, PPP1R13L, PPP1R14A, PPP1R14B, PPP1R14B-AS1,
PPP1R14C, PPP1R15A, PPP1R15B, PPP1R16A, PPP1R16B, PPP1R18, PPP1R1C, PPP1R2, PPP1R21, PPP1R26P1, PPP1R35, PPP1R35-AS1, PPP1R36, PPP1R37, PPP1R3B, PPP1R3C, PPP1R3D, PPP1R3E, PPP1R3F, PPP1R42, PPP1R7, PPP1R8, PPP1R9B, PPP2CA, PPP2CB,
PPP2R1A, PPP2R1B, PPP2R2A, PPP2R2B, PPP2R2D, PPP2R3A, PPP2R3B, PPP2R3C, PPP2R5A, PPP2R5B, PPP2R5C, PPP2R5D, PPP2R5E, PPP3CA, PPP3CA-DT, PPP3CB, PPP3CB-AS1, PPP3CC, PPP3R1, PPP4C, PPP4R1, PPP4R2, PPP4R3A, PPP4R3B, PPP4R3B-DT,
PPP4R4, PPP5C, PPP5D1P, PPP6C, PPP6R1, PPP6R2, PPP6R3, PPRC1, PPT1, PPT2, PPT2-EGFL8, PPTC7, PPWD1, PQBP1, PRADC1, PRAF2, PRAG1, PRANCR, PRC1, PRCC, PRCD, PRCP, PRDM1, PRDM10, PRDM10-DT,
PRDM11, PRDM15, PRDM2, PRDM4, PRDM8, PRDX1, PRDX2, PRDX3, PRDX4, PRDX5, PRDX6, PREB, PRELID1, PRELID2, PRELID3A, PRELID3B, PRELID3BP5, PREP, PREPL, PREX1, PRF1, PRH1, PRH1-PRR4, PRICKLE1, PRICKLE3,
PRIM1, PRIM2, PRIMPOL, PRKAA1, PRKAB1, PRKAB1-AS1, PRKAB2, PRKACA, PRKACB, PRKAG1, PRKAG2, PRKAR1A, PRKAR1B, PRKAR2A, PRKAR2A-AS1, PRKAR2B, PRKCB, PRKCD, PRKCE, PRKCG, PRKCH, PRKCH-AS1, PRKCI, PRKCQ, PRKCQ-AS1,
PRKCSH, PRKCZ, PRKD2, PRKD3, PRKD3-DT, PRKDC, PRKG1-AS1, PRKG2, PRKN, PRKRA, PRKRIP1, PRMT1, PRMT2, PRMT2IP, PRMT3, PRMT5, PRMT5-DT, PRMT7, PRMT9, PRND, PRNP, PROC, PROCA1, PRODHLP, PROK2,
PRORP, PRORSD1P, PROS1, PROSER1, PROSER2, PROSER3, PROX1, PROX1-AS1, PRP4K, PRPF18, PRPF19, PRPF3, PRPF31, PRPF38A, PRPF38B, PRPF39, PRPF39-DT, PRPF4, PRPF40A, PRPF40B, PRPF6, PRPF8, PRPH, PRPS1, PRPS2,
PRPSAP1, PRPSAP2, PRR11, PRR12, PRR13, PRR14, PRR14L, PRR29, PRR3, PRR4, PRR5, PRR5-ARHGAP8, PRR5L, PRR7, PRRC1, PRRC2A, PRRC2B, PRRC2C, PRRG2, PRRT1, PRRT3, PRRT3-AS1, PRRT4, PRSS12, PRSS16,
PRSS27, PRSS36, PRSS56, PRTFDC1, PRTG, PRUNE1, PRUNE2, PRXL2A, PRXL2B, PRXL2C, PSAP, PSAT1, PSCA, PSD, PSD2-AS1, PSD3, PSD4, PSEN1, PSENEN, PSIP1, PSKH1, PSMA1, PSMA2, PSMA3, PSMA3-AS1,
PSMA4, PSMA5, PSMA7, PSMA8, PSMB1, PSMB10, PSMB3, PSMB4, PSMB5, PSMB6, PSMB7, PSMB8, PSMB8-AS1, PSMB9, PSMC1, PSMC2, PSMC3, PSMC3IP, PSMC4, PSMC5, PSMC6, PSMD1, PSMD10, PSMD11, PSMD12,
PSMD13, PSMD14, PSMD14-DT, PSMD2, PSMD3, PSMD4, PSMD5, PSMD6, PSMD7, PSMD7-DT, PSMD8, PSMD9, PSME1, PSME2, PSME3, PSME3IP1, PSME4, PSMF1, PSMG1, PSMG2, PSMG3, PSMG3-AS1, PSMG4, PSORS1C1, PSPH,
PSRC1, PSTK, PSTPIP1, PSTPIP2, PTAR1, PTBP1, PTBP2, PTBP3, PTCD1, PTCD2, PTCD3, PTCH1, PTCH2, PTCRA, PTDSS1, PTDSS2, PTEN, PTENP1, PTENP1-AS, PTER, PTGDR2, PTGDS, PTGER4, PTGES, PTGES2,
PTGES2-DT, PTGES3, PTGES3L, PTGES3L-AARSD1, PTGR1, PTGR2, PTGR3, PTGS2, PTHLH, PTK2, PTK2B, PTK6, PTK7, PTMA, PTMS, PTOV1, PTOV1-AS1, PTP4A1, PTP4A2, PTPA, PTPDC1, PTPMT1, PTPN1, PTPN11, PTPN12,
PTPN13, PTPN14, PTPN18, PTPN2, PTPN22, PTPN23, PTPN23-DT, PTPN4, PTPN6, PTPN7, PTPN9, PTPRA, PTPRD, PTPRD-AS1, PTPRE, PTPRF, PTPRJ, PTPRK, PTPRN, PTPRN2, PTPRS, PTPRU, PTRH1, PTRH2, PTRHD1,
PTS, PTTG1, PTTG1IP, PUDP, PUF60, PUM1, PUM2, PUM3, PURA, PURB, PURG, PUS1, PUS10, PUS3, PUS7, PUS7L, PUSL1, PVR, PVT1, PWP1, PWP2, PWWP2A, PWWP2B, PWWP3A, PXDC1,
PXDN, PXK, PXMP2, PXMP4, PXN, PXN-AS1, PXT1, PXYLP1, PYCARD, PYCR1, PYCR2, PYCR3, PYGB, PYGL, PYGO1, PYGO2, PYM1, PYROXD1, PYROXD2, PYURF, QARS1, QDPR, QKI, QNG1, QPCTL,
QPRT, QRICH1, QRSL1, QSER1, QSOX1, QSOX2, QTGAL, QTMAN, QTRT1, QTRT2, R3HCC1, R3HCC1L, R3HDM1, R3HDM2, R3HDM2-DT, R3HDM4, RAB10, RAB11A, RAB11B, RAB11B-AS1, RAB11FIP1, RAB11FIP2, RAB11FIP3, RAB11FIP4, RAB11FIP5,
RAB12, RAB13, RAB14, RAB15, RAB18, RAB19, RAB1A, RAB1B, RAB20, RAB21, RAB22A, RAB23, RAB24, RAB26, RAB27A, RAB27B, RAB28, RAB29, RAB2A, RAB2B, RAB30, RAB30-DT, RAB32, RAB33B, RAB33B-AS1,
RAB34, RAB35, RAB35-AS1, RAB37, RAB39A, RAB3A, RAB3B, RAB3C, RAB3D, RAB3GAP1, RAB3GAP2, RAB3IL1, RAB3IP, RAB3IP-DT, RAB40B, RAB40C, RAB42, RAB43, RAB4A, RAB4A-AS1, RAB4B, RAB5A, RAB5B, RAB5C, RAB5IF,
RAB6A, RAB7A, RAB8A, RAB8B, RAB9A, RAB9B, RABAC1, RABEP1, RABEP2, RABEPK, RABGAP1, RABGAP1L, RABGAP1L-DT, RABGEF1, RABGGTA, RABGGTB, RABIF, RABL2A, RABL2B, RABL3, RABL6, RAC1, RAC2, RAC3, RACGAP1,
RACK1, RAD1, RAD17, RAD18, RAD21, RAD21-AS1, RAD21L1, RAD23A, RAD23B, RAD50, RAD51, RAD51-AS1, RAD51AP1, RAD51B, RAD51C, RAD51D, RAD52, RAD54B, RAD54L, RAD9A, RAD9B, RADX, RAE1, RAET1E-AS1, RAET1G,
RAET1K, RAF1, RAG1, RAG2, RAI1, RAI14, RALA, RALB, RALBP1, RALGAPA1, RALGAPA1P1, RALGAPA2, RALGAPB, RALGDS, RALGPS1, RALGPS2, RALY, RAMAC, RAMACL, RAMP2, RAMP2-AS1, RAN, RANBP1, RANBP10, RANBP17,
RANBP2, RANBP3, RANBP3-DT, RANBP6, RANBP9, RANGAP1, RANGRF, RAP1B, RAP1GAP2, RAP1GDS1, RAP2A, RAP2B, RAP2C, RAP2C-AS1, RAPGEF1, RAPGEF2, RAPGEF3, RAPGEF4, RAPGEF5, RAPGEF6, RAPGEFL1, RAPH1, RARA, RARRES1, RARS1,
RARS2, RASA1, RASA2, RASA4, RASA4B, RASD1, RASD2, RASGEF1B, RASGEF1C, RASGRF2, RASGRP1, RASGRP2, RASGRP3, RASGRP4, RASIP1, RASL10B, RASL11A, RASL11B, RASSF1, RASSF1-AS1, RASSF3, RASSF3-AS1, RASSF4, RASSF5, RASSF6,
RASSF7, RASSF8, RASSF8-AS1, RAVER2, RB1, RB1-DT, RB1CC1, RBAK, RBAK-RBAKDN, RBBP4, RBBP5, RBBP6, RBBP7, RBBP8, RBBP9, RBCK1, RBFA, RBFOX2, RBIS, RBKS, RBL1, RBL2, RBM10, RBM11, RBM12,
RBM12B, RBM12B-AS1, RBM12B-DT, RBM14, RBM14-RBM4, RBM15, RBM15-AS1, RBM15B, RBM17, RBM18, RBM19, RBM20, RBM22, RBM23, RBM24, RBM25, RBM26, RBM26-AS1, RBM27, RBM27-POU4F3, RBM28, RBM3, RBM33, RBM33-DT, RBM34,
RBM38, RBM39, RBM4, RBM42, RBM43, RBM45, RBM47, RBM48, RBM4B, RBM5, RBM6, RBM8A, RBMS1, RBMS2, RBMS3, RBMS3-AS3, RBMX, RBMX2, RBMXL1, RBPJ, RBPMS, RBSN, RBX1, RC3H1, RC3H1-DT,
RC3H2, RCAN1, RCAN2, RCAN2-DT, RCAN3, RCBTB1, RCBTB2, RCC1, RCC1L, RCC2, RCCD1, RCE1, RCHY1, RCL1, RCN1, RCN2, RCN3, RCOR1, RCOR2, RCOR3, RCSD1, RDH10, RDH11, RDH13, RDH14,
RDM1, RDM1P5, RDX, REC8, RECK, RECQL, RECQL4, RECQL5, REEP2, REEP3, REEP4, REEP5, REEP6, REL, REL-DT, RELA, RELB, RELCH, RELL1, RELL2, RELT, REN, RENBP, REPIN1, REPS1,
REPS2, RER1, RERE, RERG, RESF1, RESP18, REST, RETNLB, RETREG1, RETREG2, RETREG3, RETSAT, REV1, REV3L, REX1BD, REXO1, REXO4, REXO5, RF02164, RFC1, RFC2, RFC3, RFC4, RFC5, RFESD,
RFFL, RFK, RFNG, RFT1, RFTN1, RFX1, RFX2, RFX3, RFX4, RFX5, RFX5-AS1, RFX7, RFX8, RFXANK, RFXAP, RGCC, RGL1, RGL2, RGL4, RGMA, RGMB, RGMB-AS1, RGP1, RGPD8, RGS1,
RGS10, RGS12, RGS14, RGS16, RGS17, RGS19, RGS2, RGS3, RGS5, RGS9, RGS9BP, RHBDD1, RHBDD2, RHBDD3, RHBDF1, RHBDF2, RHCE, RHEB, RHEBL1, RHEX, RHNO1, RHOA, RHOB, RHOBTB1, RHOBTB2,
RHOBTB2-AS1, RHOBTB3, RHOC, RHOF, RHOG, RHOH, RHOQ, RHOT1, RHOT2, RHPN1, RHPN1-AS1, RIBC1, RIBC2, RIC1, RIC3, RIC3-DT, RIC8A, RIC8B, RICTOR, RIDA, RIF1, RIGI, RILP, RILPL1, RILPL2,
RIMKLB, RIMOC1, RIMS2, RIMS3, RIN3, RING1, RINL, RINT1, RIOK1, RIOK2, RIOK3, RIOX1, RIOX2, RIPK1, RIPK2, RIPK3, RIPK4, RIPOR1, RIPOR2, RIPPLY3, RIT1, RITA1, RLIG1, RLIM, RMC1,
RMDN1, RMDN2, RMDN3, RMI1, RMI2, RMND1, RMND5A, RMND5B, RMP24, RMP64, RMRP, RN7SK, RN7SKP114, RN7SKP152, RN7SKP175, RN7SKP210, RN7SKP276, RN7SKP62, RN7SL1, RN7SL105P, RN7SL160P, RN7SL181P, RN7SL2, RN7SL288P, RN7SL3,
RN7SL363P, RN7SL36P, RN7SL382P, RN7SL444P, RN7SL498P, RN7SL521P, RN7SL525P, RN7SL688P, RN7SL824P, RN7SL832P, RN7SL838P, RNA5S12, RNA5S17, RNA5SP146, RNA5SP155, RNA5SP194, RNA5SP21, RNA5SP242, RNA5SP243, RNA5SP283, RNA5SP442, RNA5SP478, RNA5SP492, RNA5SP528, RNA5SP530,
RNA5SP532, RNA5SP75, RNASE11, RNASE4, RNASE6, RNASEH1, RNASEH1-DT, RNASEH2A, RNASEH2B, RNASEH2C, RNASEK, RNASEK-C17orf49, RNASEL, RNASET2, RND1, RND2, RNF10, RNF103, RNF103-CHMP3, RNF11, RNF111, RNF113A, RNF114, RNF115, RNF121,
RNF122, RNF123, RNF126, RNF13, RNF130, RNF135, RNF138, RNF139, RNF139-DT, RNF14, RNF141, RNF144A, RNF144B, RNF145, RNF146, RNF149, RNF150, RNF152, RNF157, RNF157-AS1, RNF166, RNF167, RNF168, RNF169, RNF170,
RNF175, RNF181, RNF182, RNF185, RNF187, RNF19A, RNF19B, RNF2, RNF20, RNF212, RNF213, RNF213-AS1, RNF214, RNF215, RNF216, RNF216P1, RNF220, RNF227, RNF24, RNF25, RNF26, RNF31, RNF32, RNF32-DT, RNF34,
RNF38, RNF4, RNF40, RNF41, RNF43, RNF44, RNF5, RNF6, RNF7, RNF8, RNFT1, RNFT1-DT, RNFT2, RNGTT, RNH1, RNLS, RNMT, RNPC3, RNPC3-DT, RNPEP, RNPEPL1, RNPS1, RNU1-1, RNU1-2, RNU1-38P,
RNU11, RNU12, RNU2-17P, RNU2-2, RNU2-37P, RNU2-63P, RNU4-1, RNU4-2, RNU4ATAC, RNU5A-1, RNU5B-1, RNU5D-1, RNU5E-1, RNU5E-6P, RNU6-1, RNU6-1105P, RNU6-1306P, RNU6-2, RNU6-327P, RNU6-7, RNU6-8, RNU6-881P, RNU6-9, RNU6-92P, RNU6ATAC,
RNU6ATAC32P, RNU7-27P, RNU7-60P, RNVU1-14, RNVU1-19, RNVU1-2, RNVU1-21, RNVU1-22, RNVU1-27, RNVU1-28, RNVU1-3, RNVU1-31, RNVU1-4, RNVU1-6, RNY1, RNY1P11, RNY3, RNY4, RO60, ROBO1, ROBO3, ROCK1, ROCK1P1, ROCK2, ROGDI,
ROM1, ROMO1, ROPN1L, ROR1, ROR2, RORA, RORA-AS1, RORB, RORC, ROSSALIND, RP1, RP9, RPA1, RPA2, RPA3, RPAIN, RPAP1, RPAP2, RPAP3, RPE, RPEL1, RPF1, RPF2, RPGR, RPGRIP1,
RPGRIP1L, RPH3AL, RPIA, RPL10, RPL10P15, RPL11, RPL12, RPL13, RPL13A, RPL13AP27, RPL13P5, RPL14, RPL17, RPL17-C18orf32, RPL18, RPL18A, RPL19, RPL21, RPL21P122, RPL21P25, RPL22L1, RPL23, RPL23A, RPL23AP5, RPL23AP7,
RPL23AP79, RPL23AP82, RPL24, RPL26, RPL26L1, RPL26L1-AS1, RPL26P29, RPL27, RPL27A, RPL28, RPL29, RPL3, RPL30, RPL31, RPL32, RPL32P27, RPL32P3, RPL34, RPL34-DT, RPL35, RPL35A, RPL36, RPL36A, RPL36A-HNRNPH2, RPL36AL,
RPL37, RPL37A, RPL37A-DT, RPL38, RPL39, RPL39L, RPL4, RPL41, RPL5, RPL6, RPL7, RPL7A, RPL7L1, RPL9, RPLP0, RPLP1, RPLP2, RPLP2P4, RPN1, RPN2, RPP14, RPP21, RPP25L, RPP30, RPP38,
RPP38-DT, RPP40, RPPH1, RPRD1B, RPRD2, RPRM, RPS10, RPS10-NUDT3, RPS11, RPS12, RPS13, RPS14, RPS15, RPS15A, RPS15P2, RPS16, RPS17, RPS18, RPS19, RPS19BP1, RPS2, RPS20, RPS20P28, RPS21, RPS21-DT,
RPS23, RPS24, RPS25, RPS25P7, RPS26, RPS27, RPS27A, RPS27L, RPS28, RPS29, RPS3, RPS3A, RPS3AP32, RPS4X, RPS4XP16, RPS5, RPS6, RPS6KA1, RPS6KA2, RPS6KA3, RPS6KA4, RPS6KA5, RPS6KA6, RPS6KB1, RPS6KB2,
RPS6KC1, RPS6KL1, RPS7, RPS8, RPS9, RPSA, RPSAP31, RPTOR, RPUSD1, RPUSD2, RPUSD3, RPUSD4, RRAD, RRAGA, RRAGB, RRAGC, RRAGC-DT, RRAGD, RRAS, RRAS2, RRBP1, RREB1, RRM1, RRM2, RRM2B,
RRM2P2, RRN3, RRN3P1, RRN3P3, RRP1, RRP12, RRP15, RRP1B, RRP36, RRP7A, RRP7BP, RRP8, RRP9, RRS1, RRS1-DT, RSAD1, RSAD2, RSBN1, RSBN1L, RSF1, RSL1D1, RSL24D1, RSPH1, RSPH1-DT, RSPH14,
RSPH3, RSPH4A, RSPH6A, RSPRY1, RSRC1, RSRC2, RSRP1, RSU1, RTCA, RTEL1, RTEL1-TNFRSF6B, RTF1, RTF2, RTKN, RTKN2, RTL10, RTL5, RTL6, RTL8A, RTL8C, RTN2, RTN3, RTN4, RTN4IP1, RTN4R,
RTN4RL1, RTN4RL2, RTRAF, RTTN, RUBCN, RUBCNL, RUFY1, RUFY2, RUFY3, RUFY4, RUMY1, RUMY2, RUNDC1, RUNDC3A, RUNX2, RUNX3, RUSC1, RUSC1-AS1, RUSC2, RUSF1, RUSF1-DT, RUVBL1, RUVBL1-AS1, RUVBL2, RWDD1,
RWDD2A, RWDD2B, RWDD3, RWDD3-DT, RWDD4, RXRA, RXRB, RXYLT1, RYK, S100A10, S100A11, S100A14, S100A2, S100A4, S100A6, S100PBP, S1PR1, S1PR2, S1PR3, S1PR4, SAAL1, SAC3D1, SACK1D, SACK1F, SACK1G,
SACK1H, SACM1L, SACS, SAE1, SAFB, SAFB2, SALL2, SAMD10, SAMD11, SAMD12, SAMD13, SAMD15, SAMD3, SAMD4A, SAMD4B, SAMD8, SAMD9, SAMD9L, SAMM50, SAMTOR, SANBR, SAP130, SAP18, SAP30, SAP30-DT,
SAP30BP, SAP30L, SAP30L-AS1, SAPCD2, SAR1A, SAR1B, SARAF, SARM1, SARNP, SARS1, SARS2, SART1, SART3, SASH3, SASS6, SAT1, SAT1-DT, SAT2, SATB1, SATB2, SAV1, SAXO1, SAXO2, SAXO5, SAXO6,
SAYSD1, SBDS, SBDSP1, SBF1, SBF2, SBF2-AS1, SBK1, SBNO1, SBNO1-AS1, SBNO2, SC5D, SCAANT1, SCAF1, SCAF11, SCAF4, SCAF8, SCAI, SCAMP1, SCAMP1-AS1, SCAMP2, SCAMP3, SCAMP4, SCAMP5, SCAND1, SCAND3,
SCAND3-AS1, SCAP, SCAPER, SCARB1, SCARB2, SCARNA13, SCARNA16, SCARNA17, SCARNA2, SCCPDH, SCD, SCD5, SCFD1, SCFD2, SCG3, SCHIP1, SCIRT, SCLT1, SCLY, SCMH1, SCMH1-DT, SCML1, SCML4, SCN2A, SCN2B,
SCN3B, SCN4B, SCN5A, SCN7A, SCN8A, SCN9A, SCNN1A, SCNN1G, SCO1, SCO2, SCOC, SCP2, SCPEP1, SCRIB, SCRN1, SCRN2, SCRN3, SCRT1, SCUBE1, SCYL1, SCYL2, SCYL3, SDAD1, SDAD1P1, SDC1,
SDCBP, SDCBP2, SDCBP2-AS1, SDCCAG8, SDE2, SDF2, SDF2L1, SDF4, SDHA, SDHAF1, SDHAF2, SDHAF3, SDHAF4, SDHAP1, SDHAP2, SDHAP3, SDHAP4, SDHB, SDHC, SDHD, SDK1, SDR39U1, SDR42E1, SEC11A, SEC11C,
SEC13, SEC14L1, SEC14L2, SEC16A, SEC1P, SEC22A, SEC22B, SEC22C, SEC23A, SEC23A-AS1, SEC23B, SEC23IP, SEC24A, SEC24B, SEC24B-AS1, SEC24C, SEC24D, SEC31A, SEC61A1, SEC61A2, SEC61B, SEC61G, SEC61G-DT, SEC62, SEC63,
SECISBP2, SECISBP2L, SECTM1, SEH1L, SEL1L, SELENOF, SELENOH, SELENOI, SELENOK, SELENOM, SELENON, SELENOO, SELENOOLP, SELENOS, SELENOT, SELENOW, SELL, SELPLG, SEM1, SEMA3B, SEMA3C, SEMA3F, SEMA4A, SEMA4B, SEMA4D,
SEMA4F, SEMA4G, SEMA5B, SEMA6A, SEMA6B, SEMA6C, SEMA7A, SENCR, SENP1, SENP2, SENP3, SENP5, SENP6, SENP7, SENP8, SEPHS1, SEPSECS, SEPTIN1, SEPTIN10, SEPTIN11, SEPTIN2, SEPTIN3, SEPTIN4, SEPTIN5, SEPTIN6,
SEPTIN7, SEPTIN7-DT, SEPTIN7P13, SEPTIN7P2, SEPTIN7P9, SEPTIN8, SEPTIN9, SERAC1, SERBP1, SERF2, SERGEF, SERHL, SERHL2, SERINC1, SERINC4, SERINC5, SERP1, SERP2, SERPINB1, SERPINB6, SERPINB8, SERPINB9, SERPINE1, SERPINE2, SERPINF1,
SERPINH1, SERPINI1, SERTAD2, SERTAD3, SERTAD3-AS1, SERTAD4, SESN1, SESN2, SESN3, SESTD1, SET, SETBP1, SETBP1-DT, SETD1A, SETD1B, SETD2, SETD3, SETD4, SETD5, SETD6, SETD9, SETDB1, SETDB2, SETMAR, SETX,
SEZ6, SEZ6L2, SF1, SF3A1, SF3A2, SF3A3, SF3B1, SF3B2, SF3B3, SF3B4, SF3B5, SF3B6, SFI1, SFMBT1, SFPQ, SFR1, SFSWAP, SFT2D1, SFT2D2, SFT2D3, SFTA2, SFTPC, SFXN1, SFXN2, SFXN3,
SFXN4, SFXN5, SGCB, SGCE, SGF29, SGIP1, SGK1, SGK3, SGMS1, SGMS2, SGO1, SGO2, SGPL1, SGPP1, SGSH, SGSM2, SGTA, SGTB, SH2B1, SH2B2, SH2B3, SH2D1A, SH2D2A, SH2D3A, SH2D3C,
SH2D5, SH2D6, SH2D7, SH3BGR, SH3BGRL, SH3BGRL3, SH3BP1, SH3BP2, SH3BP4, SH3BP5, SH3BP5L, SH3GL1, SH3GL3, SH3GLB1, SH3GLB2, SH3KBP1, SH3PXD2B, SH3RF1, SH3RF3, SH3TC1, SH3YL1, SHARPIN, SHB, SHBG, SHC1,
SHC4, SHCBP1, SHF, SHFL, SHISA5, SHISA7, SHISA8, SHISAL2A, SHKBP1, SHLD1, SHLD2, SHLD2P1, SHLD3, SHMT2, SHOC2, SHPK, SHQ1, SHTN1, SIAE, SIAH1, SIAH2, SIDT1, SIDT2, SIGIRR, SIGLEC10,
SIGLEC15, SIGMAR1, SIK2, SIK3, SIKE1, SIL1, SIM1, SIMC1, SIN3A, SIN3B, SINHCAF, SIPA1, SIPA1L1, SIPA1L3, SIRAL1, SIRAL2, SIRT1, SIRT2, SIRT3, SIRT4, SIRT5, SIRT6, SIRT7, SIT1, SIVA1,
SIX5, SKA1, SKA2, SKA3, SKAP1, SKAP2, SKI, SKIC2, SKIC3, SKIC8, SKIDA1, SKIL, SKOR1-AS1, SKP1, SKP2, SLA, SLA2, SLAIN1, SLAIN2, SLAMF1, SLAMF6, SLBP, SLC10A3, SLC10A4, SLC10A7,
SLC11A2, SLC12A2, SLC12A2-DT, SLC12A4, SLC12A5, SLC12A5-AS1, SLC12A6, SLC12A7, SLC12A9, SLC12A9-AS1, SLC14A2, SLC15A4, SLC16A1, SLC16A10, SLC16A13, SLC16A14, SLC16A2, SLC16A3, SLC16A5, SLC16A6, SLC16A7, SLC17A3, SLC17A5, SLC18B1, SLC19A1,
SLC19A2, SLC1A4, SLC1A5, SLC20A1, SLC20A2, SLC22A16, SLC22A17, SLC22A20P, SLC22A23, SLC22A4, SLC22A5, SLC23A1, SLC23A2, SLC24A1, SLC25A1, SLC25A10, SLC25A11, SLC25A12, SLC25A13, SLC25A14, SLC25A15, SLC25A16, SLC25A17, SLC25A19, SLC25A22,
SLC25A23, SLC25A24, SLC25A25, SLC25A26, SLC25A27, SLC25A28, SLC25A29, SLC25A3, SLC25A30, SLC25A32, SLC25A35, SLC25A36, SLC25A37, SLC25A38, SLC25A39, SLC25A4, SLC25A40, SLC25A42, SLC25A43, SLC25A44, SLC25A45, SLC25A46, SLC25A48, SLC25A5, SLC25A5-AS1,
SLC25A51, SLC25A6, SLC26A11, SLC26A2, SLC26A6, SLC26A8, SLC27A1, SLC27A2, SLC27A3, SLC27A4, SLC27A5, SLC28A2-AS1, SLC29A1, SLC29A2, SLC29A3, SLC2A1, SLC2A1-DT, SLC2A11, SLC2A12, SLC2A13, SLC2A3, SLC2A4, SLC2A6, SLC2A8, SLC2A9,
SLC30A1, SLC30A10, SLC30A2, SLC30A3, SLC30A4, SLC30A5, SLC30A6, SLC30A6-DT, SLC30A7, SLC30A9, SLC31A1, SLC31A2, SLC33A1, SLC33A2, SLC35A1, SLC35A2, SLC35A3, SLC35A4, SLC35A5, SLC35B1, SLC35B2, SLC35B3, SLC35B4, SLC35C1, SLC35D1,
SLC35D2, SLC35D4, SLC35E1, SLC35E2B, SLC35E3, SLC35E4, SLC35F1, SLC35F2, SLC35F3, SLC35F5, SLC35F6, SLC35G1, SLC35G2, SLC35H1, SLC36A1, SLC36A4, SLC37A1, SLC37A2, SLC37A3, SLC37A4, SLC38A1, SLC38A10, SLC38A12, SLC38A2, SLC38A2-AS1,
SLC38A3, SLC38A4-AS1, SLC38A5, SLC38A6, SLC38A7, SLC38A9, SLC39A1, SLC39A10, SLC39A11, SLC39A13, SLC39A14, SLC39A3, SLC39A4, SLC39A6, SLC39A7, SLC39A8, SLC39A9, SLC3A2, SLC40A1, SLC41A1, SLC41A2, SLC41A3, SLC41A3-AS1, SLC43A1, SLC43A2,
SLC43A3, SLC44A1, SLC44A2, SLC45A4, SLC46A1, SLC46A3, SLC49A4, SLC4A10, SLC4A11, SLC4A1AP, SLC4A2, SLC4A3, SLC4A4, SLC4A7, SLC4A8, SLC4A8-AS1, SLC50A1, SLC52A2, SLC5A2, SLC5A3, SLC5A6, SLC60A1, SLC60A2, SLC60A2-DT, SLC61A1,
SLC66A1, SLC66A2, SLC66A3, SLC67A1, SLC67A2, SLC68A1, SLC6A15, SLC6A20, SLC6A6, SLC6A9, SLC71A1, SLC71A2, SLC71A3P, SLC75A1, SLC7A1, SLC7A11, SLC7A3, SLC7A5, SLC7A5P1, SLC7A6, SLC7A6OS, SLC7A7, SLC8A1, SLC8A2, SLC8B1,
SLC9A1, SLC9A3-OT1, SLC9A6, SLC9A7, SLC9A8, SLC9B1, SLC9B2, SLC9D1, SLCO3A1, SLCO4A1, SLCO4C1, SLCO5A1, SLF1, SLF2, SLFN11, SLFN12, SLFN12L, SLFN13, SLFN5, SLIRP, SLIRP-OT1, SLIT1, SLK, SLMAP, SLTM,
SLU7, SLX4, SLX4IP, SLX9, SMAD1, SMAD2, SMAD3, SMAD3-AS1, SMAD4, SMAD5, SMAD6, SMAGP, SMAP1, SMAP2, SMARCA2, SMARCA4, SMARCA5, SMARCAD1, SMARCAD1-DT, SMARCAL1, SMARCB1, SMARCC1, SMARCC2, SMARCD1, SMARCD2,
SMARCD3, SMARCE1, SMC1A, SMC1B, SMC2, SMC3, SMC4, SMC5, SMC6, SMCHD1, SMCO4, SMCR8, SMDT1, SMG1, SMG1P1, SMG1P3, SMG1P5, SMG5, SMG6, SMG7, SMG7-AS1, SMG8, SMG9, SMIM10L1, SMIM10L2A,
SMIM12, SMIM13, SMIM14, SMIM14-DT, SMIM15, SMIM19, SMIM2-AS1, SMIM20, SMIM24, SMIM26, SMIM29, SMIM30, SMIM43, SMIM5, SMIM7, SMKR1, SMNDC1, SMO, SMOX, SMPD1, SMPD2, SMPD3, SMPD4, SMPD4BP, SMS,
SMTN, SMU1, SMUG1, SMURF1, SMURF2, SMYD2, SMYD3, SMYD4, SMYD5, SNAI1, SNAI2, SNAI3, SNAI3-AS1, SNAP23, SNAP25-AS1, SNAP29, SNAP47, SNAPC1, SNAPC2, SNAPC3, SNAPC4, SNAPC5, SNAPIN, SNCA, SNCB,
SND1, SNED1, SNF8, SNHG1, SNHG10, SNHG11, SNHG12, SNHG15, SNHG16, SNHG17, SNHG19, SNHG20, SNHG21, SNHG25, SNHG26, SNHG28, SNHG29, SNHG3, SNHG31, SNHG32, SNHG33, SNHG4, SNHG5, SNHG8, SNIP1,
SNN, SNORA13, SNORA14B, SNORA16A, SNORA17A, SNORA21, SNORA24, SNORA24B, SNORA26, SNORA3A, SNORA44, SNORA48, SNORA50C, SNORA57, SNORA71D, SNORA73A, SNORA78, SNORA7A, SNORA84, SNORA9, SNORC, SNORD104, SNORD110, SNORD118, SNORD12C,
SNORD13, SNORD15A, SNORD1C, SNORD2, SNORD24, SNORD25, SNORD26, SNORD27, SNORD28, SNORD35B, SNORD42B, SNORD43, SNORD45A, SNORD45C, SNORD46, SNORD48, SNORD49A, SNORD50B, SNORD54, SNORD55, SNORD58A, SNORD58B, SNORD59A, SNORD60, SNORD61,
SNORD84, SNORD95, SNRK, SNRNP200, SNRNP25, SNRNP27, SNRNP35, SNRNP40, SNRNP48, SNRNP70, SNRPA, SNRPA1, SNRPA1-DT, SNRPB, SNRPB2, SNRPC, SNRPD1, SNRPD2, SNRPD3, SNRPE, SNRPF, SNRPF-DT, SNRPG, SNRPN, SNTA1,
SNTB1, SNTB2, SNTG2, SNTG2-AS1, SNU13, SNUPN, SNURF, SNW1, SNX1, SNX10, SNX10-AS1, SNX11, SNX12, SNX13, SNX14, SNX15, SNX16, SNX17, SNX18, SNX19, SNX2, SNX20, SNX21, SNX24, SNX25
